AGGF1
Homo sapiens, miEAA, NPInter mature

microRNAs (18):
- hsa-miR-498-5p
- hsa-miR-149-3p
- hsa-miR-367-3p
- hsa-miR-22-3p
- hsa-miR-1272
- hsa-miR-3182
- hsa-miR-371a-3p
- hsa-miR-323a-3p
- hsa-miR-4263
- hsa-miR-877-3p
- hsa-miR-448
- hsa-miR-182-3p
- hsa-miR-3143
- hsa-miR-138-2-3p
- hsa-miR-3173-3p
- hsa-miR-675-3p
- hsa-miR-1265
- hsa-miR-202-3p
